Organism: Drosophila melanogaster
Source: Gene Ontology annotations
Aspect: molecular function
Evidence codes: IEA electronic annotation; ISS sequence or structural similarity

Genes annotated directly (1):
- CG13667 (uncharacterized protein): enables, IEA; ISS

GO term: NADPH-iron-sulfur [2Fe-2S] protein oxidoreductase activity
Catalysis of the reaction: 2 oxidized [2Fe-2S]-[protein] + NADPH = 2 reduced [2Fe-2S]-[protein] + NADP+ + H+.
Identifier: GO:0160246
Parent terms: is a oxidoreductase activity, acting on iron-sulfur proteins as donors, NAD or NADP as acceptor
